# mRNA splice site recognition

Organism: Homo sapiens
Source: Gene Ontology annotations
Aspect: biological process
Evidence codes: IBA biological aspect of ancestor; IDA direct assay; IEA electronic annotation; IMP mutant phenotype; ISS sequence or structural similarity; TAS traceable author statement

Selection of a splice site by components of the assembling spliceosome.

Genes annotated directly (14):
- LUC7L2 (LUC7 like 2, pre-mRNA splicing factor): involved in, IEA; IBA
- LUC7L3 (LUC7 like 3 pre-mRNA splicing factor): involved in, IEA; IBA
- SRSF9 (serine and arginine rich splicing factor 9): involved in, TAS PMID:7556075; IEA
- SRSF6 (serine and arginine rich splicing factor 6): involved in, IMP PMID:12549914; TAS PMID:7556075
- YTHDC1 (YTH N6-methyladenosine RNA binding protein C1): involved in, IDA PMID:20167602
- CELF1 (CUGBP Elav-like family member 1): involved in, IDA PMID:11158314; ISS; IBA; IEA
- NOL3 (nucleolar protein 3): involved in, IDA PMID:10196175
- SRSF10 (serine and arginine rich splicing factor 10): involved in, IDA PMID:9774382
- SRSF5 (serine and arginine rich splicing factor 5): involved in, TAS PMID:7556075
- KHDC4 (KH domain containing 4, pre-mRNA splicing factor): involved in, IDA PMID:19641227; IBA
- SRSF1 (serine and arginine rich splicing factor 1): involved in, TAS PMID:1830244; IEA
- SETX (senataxin): involved in, IMP PMID:19515850
- CELF2 (CUGBP Elav-like family member 2): involved in, IDA PMID:11158314; IBA; IEA
- LUC7L (LUC7 like): involved in, IEA; IBA

Genes annotated directly: involved in, IBA (5):
CELF3 CELF5 CELF4 CELF6 PUF60

Further genes annotated to more specific terms (28):
Homo sapiens (human) HSALNT0209346, Homo sapiens (human) ncRNA, Homo sapiens (human) novel transcript, Homo sapiens (human) novel transcript, antisense to SNX6, Homo sapiens (human) RNA, U11 small nuclear, ISY1, LINC00869, LINC01138, LINC01780, LINC03126, LOC105370449, LOC105375683, LOC124904613, PRPF39, PSIP1, PVT1, RNVU1-30, SF1, SF3A1, SF3A2, SF3A3, SFSWAP, SLU7, SNRPC, SRSF12,
TAF12-DT, TTTY14, WEE2-AS1

Identifier: GO:0006376
Parent terms: is a protein-RNA complex assembly; part of spliceosomal complex assembly
Child terms with annotated genes: mRNA 3'-splice site recognition (6); mRNA 5'-splice site recognition (23)
